interleukin-15-mediated signaling pathway (GO:0035723)
Mus musculus, miEAA, GO Annotations indirect mature

microRNAs (38):
- mmu-miR-1b-5p
- mmu-miR-362-3p
- mmu-miR-17-5p
- mmu-miR-329-3p
- mmu-miR-181a-5p
- mmu-miR-93-5p
- mmu-miR-466e-3p
- mmu-miR-466a-3p
- mmu-miR-3473d
- mmu-miR-466b-3p
- mmu-miR-466o-3p
- mmu-miR-106a-5p
- mmu-miR-199a-5p
- mmu-miR-5098
- mmu-let-7b-5p
- mmu-miR-466i-3p
- mmu-miR-466i-5p
- mmu-miR-674-5p
- mmu-miR-3081-3p
- mmu-miR-466k
- mmu-miR-466d-3p
- mmu-miR-125a-5p
- mmu-miR-106b-5p
- mmu-miR-125b-5p
- mmu-miR-466d-5p
- mmu-miR-466c-3p
- mmu-miR-20a-5p
- mmu-miR-466m-3p
- mmu-miR-23a-3p
- mmu-miR-376b-3p
- mmu-miR-466p-3p
- mmu-miR-467g
- mmu-miR-2139
- mmu-miR-466l-5p
- mmu-miR-124-3p
- mmu-miR-135a-2-3p
- mmu-miR-223-3p
- mmu-miR-297b-3p
